Organism: Homo sapiens
Source: GeneSigDB
Tissue: Embryo
Study organism: Human
Platform: affy_U133Plus2
Source paper: PMID 17880687, TableS11

Genes (1210):
DACT3 COL22A1 FTX IGFBP6 SHISA3 CDK2 CA11 TTC13 CRIPTO3 RBM33 MCOLN3 CCDC85C UBE2D3 CNTRL WIPF1 FLRT2 ATP6V0A4 SLC1A1 POLH GREB1L FABP7 SPARCL1 MEIS1 ARHGAP29 PEAR1
FOXO6 CTC-547D20.1 FRAT2 MYRFL BCL6 CEP70 RORA MDM2 WSCD1 PPIA EPHA2 NOL4L EFNB2 CD44 ROR1 SMAD6 FERMT1 STON1 AC002472.8 ANKMY2 HIGD1A ARHGEF7 SEZ6L CA8 MTAP
SMAD2 TP53TG1 PHF20L1 HUNK MATR3 LPAR3 GNA13 PCM1 PEX13 RPUSD4 ERI1 TFAP2A SOX21-AS1 GABPA RP11-69I8.2 COL9A3 VASP CHSY1 USP47 AC012215.1 ITPK1 FOS EIF2S3 STRA6 ZNF678
GRB14 SOX13 PMP22 ZNF704 SOX3 TSPAN18 TERF1 SH3BGRL2 KCNG1 SERPIND1 PDK1 GAS7 CLDN10 FAR1 SPATA17 TPRA1 TUT7 SMYD2 FBXW11 FBXO25 ABHD12 IMPG1 PIAS1 LHFPL4 SH3D19
ACVR2B SPINT1 PSPC1 SH3BP4 TPP2 EHMT1 MAML2 DIDO1 RP11-154H23.1 MAPKAPK2 NEURL2 DDX3Y LTBP3 SNX9 URGCP CIART NAPEPLD ADCYAP1R1 LIMCH1 SLC11A2 RTL5 MIR21 DDX25 ZNF317 FAM110B
CRABP2 GNG4 CLIC4 DCBLD2 POLD4 GOLGA8B TBC1D16 AHCYL1 PPM1H ZBTB3 HAS3 ARV1 XKR6 SOX4 RND1 ABTB3 ELF4 THSD7A AC017002.2 VAT1L RP3-497J21.1 AMIGO2 ZNF488 MIDEAS ADORA2B
RTN4 CDX2 PLEKHB1 SNRNP40 USP3 AL133167.1 BX322557.10 EPB41L2 RPS27L ANXA11 PRDM14 MOB1A FEM1C MMP15 CSMD2 CCDC18 ATXN7L3B TMEM200B ZKSCAN7 HPS3 STK17A KLHL29 AC090699.1 ENO3 MAPK12
AP3D1 AHSP TNRC18 SMAD5 LINC00862 TRA2B FHL1 RERE BUB3 MIMS2 GSAP COL6A1 ZNF343 SMPDL3B LRRC4 SOX11 LMCD1 DDX42 DHRS3 CCKBR PPM1D NAALAD2 TCF7L1 KMT2C GALNT6
SERPINB9 TSHZ1 ADGRA2 U2AF1 TRAK1 LRRN2 HNRNPU PARP8 WNT5B ACSL3 RARA ZFAND3 HOMER3 SMC1A SDE2 ZMIZ1 RBM26 ADAMTS1 SCFD2 M6PR CLDN6 FNBP1 PYCR2 GPC6 TPGS2
COL6A2 SLC39A6 AC078802.1 BRI3 MLXIP LYRM7 PLEKHA6 CXCL14 RASD1 GLI2 CLDN2 ORAI2 ZNF395 PNMA6A NBPF20 ARG2 DSP NFATC3 RP11-551L14.1 TMEM131L ST3GAL1 EIF4G3 SETX LDAF1 ITPR2
METTL16 RAB38 PPP1R1A HOXA3 ZNF638 CTSB RUNX1T1 VSNL1 KCNJ4 FOLR1 CDK17 CARNMT1 MIR135A2 CHST6 MT1E ATOSA ACVR1B RIC8B NRXN3 TMEM41B AC012652.1 BMF HCN4 FNDC3B PRODH
AL450992.2 LRRC8A FGD4 EXD2 MAP2 WNT3 AMMECR1 FNBP1L CNPY3 PREX2 STYX TNFSF15 ZFP36L2 NR6A1 DPP6 ACTR5 TESMIN TNKS2 JCAD ZNF785 IWS1 MPP2 DNAAF4 KAT2B P3H2
AQP11 OTUD7B RBAK NR2F6 ABRAXAS1 ACSL4 PBX1 KLHL5 ARID2 FNIP2 SEPTIN8 NUCKS1 NIPBL NLGN4X TENT5B KANSL1 AKAP7 NR3C1 CHN2 UBE3B PGPEP1 PLCG2 RARRES2 FKBP5 BMAL2
ELL2 TCHP ITIH5 PPP6R3 NRK ABCA1 ZFR FBXO45 SHFL TOB1 NOCT CYB5A ZNF721 DUSP6 TRIM14 CALD1 FBXL7 NHSL1 SH3PXD2A TRH HSPA4 CTDSPL AHCYL2 RP11-793H13.8 MECOM
SEPTIN2 YTHDC1 IFITM1 DEPTOR AK4P3 TSPYL2 GATA3 FAM107B AHCTF1 TMOD3 ID4 ZNF75D PTGR3 GLS2 LRAT NDRG2 AC009336.24 HOXA1 GABRE PRRG1 PLAGL1 LSM14B TMPRSS2 RTTN MT1F
POLR3G SIPA1 RP11-35N6.1 DACT1 MAN1C1 SEMA6D KCNN2 RP11-974F13.6 MIR367 MIAT POLK ASPM C14orf132 B3GNT7 ZNF703 PHACTR2 B3GALT5 NEMP1 ATP8B1 RP11-277L2.2 BACE1 PALLD CHRM3 PDE10A SLC13A3
SYNJ1 HSP90B1 RP11-513I15.6 ZEB2 ID3 NCAM1 INO80D PALS1 ZNF655 TCF7 IRX2 DCLK1 SKAP2 GTF2A1L SNORD50B TOX2 PDLIM1 AZIN1 EML4 VHRT PLAG1 ZNF697 APBB2 PAPPA C21orf91
SIPA1L1 AC110814.1 RHOC ACSM1 COA1 TMEM33 CEP41 RP11-143E21.7 LEFTY2 KCTD7 MYH2 ACKR3 SKIC3 MAL2 SULF1 NBEAL1 ESYT3 THBS1 TRPS1 NASP PDE4DIP CYP1A1 MITF SLC29A1 RP11-546D6.2
WNK1 ABCG2 PANX1 ZNF823 MT1X SMG7 CAVIN4 RAB8B ZXDC IFI16 PLK4 DISP1 RFX3 ITGB8 REC8 CNTNAP2 RAB18 RAB14 UGCG MAP1B LMBR1 PTPRF SNAPC1 TAF15 RBMS1
CNOT4 HPGD NEFH PPP2R1B ZNF470 EPHA1 C6orf141 MOB3B LPIN1 CHRNA5 ANKRD10 PMAIP1 CYP26A1 LEMD1 CDKN1B BBS4 DUSP5 PGAP1 SLC1A6 TM7SF3 DHX9 RNF207 PRRC2C GALR2 ISYNA1
TSR1 PDGFRA ATXN2 SSBP1 LRRK1 ZDHHC8BP GHR ARID5A GATA6 STT3B REL PLXNA2 DHX32 ISOC2 IL10RB FCF1 RPP25 FLNC POSTN ERBB3 PDZD4 FEZ1 HES1 ETFDH PTBP2
FMNL2 FEM1B ZNF608 ITGA6 EDN1 SLC39A14 KLRG2 TXNIP VENTX SEMA3A H2BC7 KHDC4 EIF4B SLC47A1 SNORA44 RSRP1 YAF2 ARNT SCML1 IFIT5 DPYSL3 REEP6 STK4 SCARB1 BCOR
MED13L PLEKHA5 HTR3A NAV2 RBM20 KLF3 ADA B4GALT1 AGL TENT2 CCDC141 EEA1 AMER2 TIMP3 HTR1D FZD7 HMOX1 TMEM266 DCUN1D4 MAGI2 AP000459.4 PCED1B UBA6 B4GALT6 PTPRG
GALNT12 RP11-432J24.5 LITAF ZNF607 FZD5 SLC15A2 ZNF669 ZFP64 PTPRZ1 ZMAT3 BCL11A PIK3C2A RBM47 WDFY1 PCDH17 SEL1L3 DLEU2 BCLAF1 AC135352.2 CLEC4D TECPR1 APOBEC3G KIFAP3 RAPH1 RASSF8
PLPP4 MIB1 DAPK1 RBFOX3 PLCH1 IPO8 TMEM38B RP11-134G8.8 RP11-432B6.3 TNRC6A JADE1 CCDC90B RUNX3 BMP4 BEND7 USP25 TNFRSF25 KLF13 GTF2I CACNA2D1 IL1RAP SNAP23 SRPX2 PPFIBP1 SPTBN1
CDC42EP3 PATZ1 DAGLB ELP4 ERBB2 MINDY2 MALAT1 VDR TPM4 ZNF208 RP4-792G4.2 CASTOR3P RFX7 PRSS23 AC058791.2 AC090937.2 RP11-25K19.1 EMILIN2 FXYD6 TOX3 MMRN2 GMFB RET GFPT2 DIRAS3
MRPS6 GJC1 KANSL3 ATRX SHANK2 ARHGAP8 C18orf54 TP53BP1 MRS2 RBM25 TNC G3BP2 HESX1 LONRF3 SLC35F2 BAALC SOCS2 FAM161A BTG2 CRYBG1 CAMK2N2 CITED2 CCDC6 EPHB3 IGF1R
OLIG2 ATF2 PLXND1 GALNT14 C2CD2 DRAXIN RNF152 EGFR CENPN SORBS1 CHMP1B GPLD1 TASOR2 IL6ST GAD1 FBLN1 AP1S2 LFNG STOX2 WDR44 BOK FAM53B TFPI ATOH8 ZBED6
TMEM158 FLNB KIF3A TMEM178A RGMB SLC44A1 MIR22HG AC006370.2 KMT2A PDGFB TRPM7 DDX39B AC114772.1 RP11-379F12.7 UBE2QL1 HEATR1 RTN3 ARGLU1 GKAP1 DDX17 TRAPPC14 SYTL2 TMEM135 TNFRSF8 SPIN3
BLNK CIRBP GCNT2 OLMALINC ZNF398 NUP43 NEAT1 AC006445.1 RHOT1 LAMC2 BACH2 ZNF3 CBLN1 LHX6 RMST LIMD1 ENC1 ETS1 AC009093.1 CUX1 CTAGE8 SOCS3 CANX FIGN ATP5F1E
FAM171B RP11-426L16.8 FAM20A SULT1A4 EIF4EBP2 GADD45G KLHDC10 ZNF614 FNDC5 RABGAP1L ZNF503-AS2 U7 FAM13A KLF4 ENPP2 MAML3 ZBTB46 HIVEP3 TRIB2 TCERG1L MAP3K12 DUSP9 HDAC9 SULT1A2 CTNNA1
MBNL1 AHNAK PHLDB2 RP11-548B3.3 EOMES AGRN SF1 CTHRC1 CRLF1 PCNX2 RP11-132A1.4 TDRP SLC4A7 ANKRD6 DLC1 KLHL4 CA2 GTSE1 WDR86 SLC2A3 NFIA INTS10 PEX5 DLX2 CDK6
NPPB RHBDF2 GLT1D1 SLC16A9 GDAP1 SEPTIN7 HNRNPH1 RBPJ IAH1 BCAT1 FBN1 AK4 PIK3C2B KCNT2 VEPH1 MRAS JAM3 SNTB2 SECISBP2L SEPTIN3 TMEM88 SPACA6 TAGLN MIER3 AGPS
MT1H MEIOC DPYSL4 AC124303.3 EXT1 OPRK1 TAGLN3 ELF3 ERCC4 GNB4 TP53 JAG1 CD200 SNORA74A SLC16A10 ABCB8 BHLHE40 MSMO1 MYLIP STAT1 LPP NMU THY1 CSNK1G2 IMPACT
KIAA1549 KAT7 HSD17B11 TENM4 LINC00323 SLC35F6 UST SLIT2 LRRC23 HNMT SESN2 ACOX2 DLX5 KLF7 CHD4 CRKL ESCO1 TSHZ3 THADA HK2 BMPR2 OLFM1 FNIP1 RTKN XPO7
SMG1 SLC37A1 NR1D2 SNORA70 GABRB2 ASXL2 OSTM1 ZNF660 ZNF775 FGF2 CYRIA AC009336.23 PPP2R3A SUPT16H SLC25A15 TAOK1 AP002478.2 RAPGEF5 SERTAD2 CNTNAP3B ELOVL6 NUP133 CNKSR2 METRN IRF9
NUAK1 SAMHD1 AP001350.3 HPCAL1 C5orf22 ACTR2 GNAS TBL1XR1 ADAMTSL4 SPOP AFF3 MYH10 MCHR1 HECTD1 AP1AR H2BC9 SNORA16A FUS MYCT1 TLE1 MEIS2 GNG2 DPPA3 SGCG RBM15
MED18 UHMK1 RCAN3 SPRED2 TMEM59L RPRD1A BBX PREX1 CORO6 ARFIP1 GPRC5A CPEB4 SLC22A23 BLVRA KCNG3 FOXJ3 ZSCAN2 LRP10 PRTG HTATSF1 CAPN15 CUL3 TMEM63A ZNF560 OAZ2
FADS1 TMT1A BACH1 BRINP1 RPRM H2BC12 SHD RSBN1 HOXA5 GULP1 LMO3 OR2A9P TNS3 MED31 RBP1 SMIM43 JADE3 PALM2AKAP2 MID1 KCNN4 FZD10 ZNF90 GRK5 PGGT1B RP11-129K20.2
MME SKIDA1 ITCH MERTK SEPTIN11 FOXO4 HOTAIRM1 DSC2 NCOA2 WFIKKN1 HSD17B12 GPD2 PHC1 FAM169A TFAP2C ZDHHC17 ATL3 FGD5 NHS TYRO3 CBX2 TBC1D5 PIK3R3 AAK1 TBC1D1
BAG4 UNKL LPAR4 SPEN CCDC88A ENPP1 ABHD6 LCA5 KNL1 RP11-706O15.5 SLC43A3 JUN RIPOR3 DENND4C LYPD1 TACC2 PGAM5 CCDC13 TIAM1 NAIP NRIP1 CSNK2A1 STON2 RYR3 RP11-285F7.2
CNR1 NXPE3 STRAP INCENP IFT22 C1orf94 EPB41 GLS GABBR1 DAB1 RWDD2B VAT1 RNF38 RIMKLB CDC42SE2 EPPK1 SUSD3 AL844908.5 ASB8 MYC PAXBP1 CFAP95 KLHL18 ETV6 TENT5A
IER5L SDHAF4 PTBP3 COTL1 KLF8 TM6SF1 UTF1 PLIN2 BAMBI CELSR2 VIM MTSS1 KMT5A ANP32A ZFHX3 NUDT4 PLEKHG4B CST1 RP11-357H14.12 SLC25A13 TLCD3A PDLIM7 PRXL2A PLEKHA2 PAQR3
MYO10 SIPA1L2 KIF1A SP8 DDX3X SERTM1 TMEM150C GM2A ZMYM2 BLTP2 FOXP1 WBP1L BCKDHB PRICKLE1 FRS2 KDM5A TXLNG ANGEL2 IL4R ZNF101 HYCC2 EPHB6 KLHDC7A DDIT4 UFM1
CLIP1 TBX3 ZCCHC7 CDH6 RGS17 RFPL1S TGIF1 CDC42 SLC5A3 CASD1 KDR PEG10 ASRGL1 AP3B1 MOCS3 USP42 ZIC2 LARS1 CPT1A HLA-DPB2 PCDH19 CADM3 DLG5 PLXNB1 RGS4
TMEM132B SLC10A3 VAPB AC126775.1 YKT6 PLP1 SHISA2 TTC39C PRSS1 ENTREP1 TFRC SLC7A5 CLK1 COL4A1 DUSP10 PAFAH1B1 SKIL SMAD9 LRFN4 INA FAM124B HOXD3 KAZN B3GNT5 C1orf115
SMAD3 ACOX1 NCOA3 TOX PKP2 ALDH1B1 SGCE JMJD1C CRLS1 TAF3 VPS37B JUP SRPK1 HIPK2 SFRP2 CAMK2N1 GREM2 RARB NRP1 SULT1A1 RP11-125B21.2 TEAD1 UBE2W KMT2E YARS1
RAB3B MDK NR2C1 TPD52 PRKCH DBNDD1 PRPF6 ERRFI1 PRUNE2 GPM6B SAMD4A PHKA1 NES CDS2 AKAP13 WSB1 TMEM200A MIR9-2 SLC66A3 DYNC1I1 HSPB8 MIR1182 ZSCAN10 PDGFC MAPK14
MYO5B MSX2 MCTP1 WNT5A HAS2 CCNE2 G3BP1 RIN2 SH3YL1 ANOS1

Signature: Embryo_Heim07_1650genes
Supplementary Table 1
